# low voltage-gated calcium channel activity

Organism: Danio rerio
Source: Gene Ontology annotations
Aspect: molecular function
Evidence codes: IBA biological aspect of ancestor; IEA electronic annotation

Enables the transmembrane transfer of a calcium ion by a low voltage-gated channel. A low voltage-gated channel is a channel whose open state is dependent on low voltage across the membrane in which it is embedded.

Genes annotated directly (2):
- cacna1fa (calcium voltage-gated channel subunit alpha1 Fa): enables, IBA
- cacna1g (calcium voltage-gated channel subunit alpha1 G): enables, IEA

Identifier: GO:0008332
Synonyms: low voltage gated calcium channel activity; low voltage-dependent calcium channel activity
Parent terms: is a voltage-gated calcium channel activity
